organic substance transport (GO:0071702)
Caenorhabditis elegans, WormEnrichr library GO Biological Process 2018

Set type: genes annotated to a Gene Ontology biological process

Genes (24):
- swt-3 (Sugar transporter SWEET1)
- swt-2 (Sugar transporter SWEET;Sugar transporter SWEET1)
- swt-4 (Sugar transporter SWEET)
- swt-7 (Sugar transporter SWEET)
- swt-5 (Sugar transporter SWEET)
- cat-1 (Major facilitator superfamily (MFS) profile domain-containing protein)
- abt-1 (ABC transporter domain-containing protein)
- swt-1 (Sugar transporter SWEET1)
- haf-1 (HAlF transporter (PGP related))
- dat-1 (Sodium-dependent dopamine transporter)
- cav-2 (Caveolin-2)
- swt-6 (Sugar transporter SWEET)
- abt-4 (ABC transporter domain-containing protein)
- ced-7 (ABC transporter ced-7;ABC transporter domain-containing protein)
- oct-1 (Organic cation transporter 1)
- hrg-4 (Heme transporter hrg-4)
- cav-1 (Caveolin;Caveolin-1)
- lbp-8 (Fatty acid-binding protein homolog 8)
- hrg-1 (Heme transporter hrg-1)
- abt-2 (ABC transporter domain-containing protein)
- hrg-3 (Heme Responsive Gene)
- abt-6 (pseudo)
- abt-5 (ABC transporter domain-containing protein)
- nrf-5 (Nose resistant to fluoxetine protein 5)
